Organism: Homo sapiens
Source: Alliance of Genome Resources disease annotations
Evidence codes: IAGP association of genotype and phenotype

Associated genes (1):
- KRT85 (keratin 85): implicated, IAGP

Disease: ectodermal dysplasia 4
A pure hair and nail ectodermal dysplasia that has material basis in homozygous or compound heterozygous mutation in the KRT85 gene on chromosome 12q13.13.
Identifier: DOID:0111658
Synonyms: ECTD4; ectodermal dysplasia 4, hair/nail type; KRT85-RELATED CONDITION
Parent terms: is a autosomal recessive disease; is a pure hair and nail ectodermal dysplasia
